Organism: Mus musculus
Source: miEAA, Cellular miRNAome Highly expressed mature

microRNAs (11):
mmu-miR-30a-5p mmu-miR-10a-5p mmu-miR-100-5p mmu-miR-92a-3p mmu-miR-127-3p mmu-miR-222-3p mmu-miR-21a-5p mmu-let-7c-5p mmu-let-7f-5p mmu-miR-125b-5p mmu-miR-22-3p

microRNA set: Highly expressed in Smooth muscle cell lung
